Organism: Homo sapiens
Source: Harmonizome dataset GO Molecular Function Annotations 2025
Set type: molecular function
Association: gene-molecular function associations from curated gene annotations
Measurement: association by literature curation

Genes (9):
CXXC1, DNMT3A, FBXL19, KDM2A, KDM2B, KMT2A, KMT2B, MBD1, TLR9

Gene list: unmethylated CpG binding
Interacting selectively and non-covalently with unmethylated CpG motifs. Unmethylated CpG dinucleotides are often associated with gene promoters. (Gene Ontology, GO_0045322)
Link: http://amigo.geneontology.org/amigo/term/GO:0045322
